universal
Homo sapiens, Harmonizome dataset GeneRIF Biological Term Annotations

Set type: biological term
Association: gene-biological term associations from literature-supported statements describing functions of genes
Measurement: association by literature curation

Genes (60):
- ABCG2 (ATP binding cassette subfamily G member 2 (JR blood group))
- ADIPOQ (adiponectin, C1Q and collagen domain containing)
- APOBEC3G (apolipoprotein B mRNA editing enzyme catalytic subunit 3G)
- ATRX (ATRX chromatin remodeler)
- BCL2 (BCL2 apoptosis regulator)
- BEST3 (bestrophin 3)
- BIRC5 (baculoviral IAP repeat containing 5)
- BMI1 (BMI1 proto-oncogene, polycomb ring finger)
- BRCA2 (BRCA2 DNA repair associated)
- CDKN2A (cyclin dependent kinase inhibitor 2A)
- CLEC9A (C-type lectin domain containing 9A)
- COG6 (component of oligomeric golgi complex 6)
- CRP (C-reactive protein)
- CXADR (CXADR cell adhesion molecule)
- CYP1A2 (cytochrome P450 family 1 subfamily A member 2)
- DNAAF4 (dynein axonemal assembly factor 4)
- DRD4 (dopamine receptor D4)
- EPAS1 (endothelial PAS domain protein 1)
- EPO (erythropoietin)
- ERVW-1 (endogenous retrovirus group W member 1, envelope)
- FHIT (fragile histidine triad diadenosine triphosphatase)
- GATA4 (GATA binding protein 4)
- GATA5 (GATA binding protein 5)
- GJB2 (gap junction protein beta 2)
- HBB (hemoglobin subunit beta)
- HR (HR lysine demethylase and nuclear receptor corepressor)
- IFNL3 (interferon lambda 3)
- IL4 (interleukin 4)
- JAK1 (Janus kinase 1)
- KCNJ12 (potassium inwardly rectifying channel subfamily J member 12)
- KCNJ2 (potassium inwardly rectifying channel subfamily J member 2)
- KCNJ4 (potassium inwardly rectifying channel subfamily J member 4)
- LEF1 (lymphoid enhancer binding factor 1)
- LGALS3 (galectin 3)
- LMO2 (LIM domain only 2)
- MDC1 (mediator of DNA damage checkpoint 1)
- MESD (mesoderm development LRP chaperone)
- MRE11 (MRE11 double strand break repair nuclease)
- NBN (nibrin)
- NOTCH1 (notch receptor 1)
- PRNP (prion protein (Kanno blood group))
- PTEN (phosphatase and tensin homolog)
- PYCARD (PYD and CARD domain containing)
- RAD50 (RAD50 double strand break repair protein)
- RAD51 (RAD51 recombinase)
- RECQL5 (RecQ like helicase 5)
- RNF8 (ring finger protein 8)
- RPA1 (replication protein A1)
- RPS19 (ribosomal protein S19)
- RUNX1 (RUNX family transcription factor 1)
- RUNX3 (RUNX family transcription factor 3)
- SLC22A4 (solute carrier family 22 member 4)
- SP1 (Sp1 transcription factor)
- STAT3 (signal transducer and activator of transcription 3)
- STAT6 (signal transducer and activator of transcription 6)
- TCF3 (transcription factor 3)
- TCF4 (transcription factor 4)
- TCN1 (transcobalamin 1)
- TNFRSF13C (TNF receptor superfamily member 13C)
- U2AF2 (U2 small nuclear RNA auxiliary factor 2)
